Organism: Homo sapiens
Source: miEAA, GO Annotations indirect mature

microRNAs (51):
hsa-miR-1-3p, hsa-miR-106b-3p, hsa-miR-1293, hsa-miR-1321, hsa-miR-148b-3p, hsa-miR-149-3p, hsa-miR-149-5p, hsa-miR-151a-5p, hsa-miR-151b, hsa-miR-15a-5p, hsa-miR-15b-5p, hsa-miR-16-5p, hsa-miR-1914-3p, hsa-miR-195-5p, hsa-miR-204-5p, hsa-miR-206, hsa-miR-2278, hsa-miR-2467-3p, hsa-miR-26a-5p, hsa-miR-30a-5p, hsa-miR-30c-5p, hsa-miR-3141, hsa-miR-331-3p, hsa-miR-335-5p, hsa-miR-361-5p,
hsa-miR-4326, hsa-miR-4468, hsa-miR-4483, hsa-miR-4510, hsa-miR-4651, hsa-miR-4712-3p, hsa-miR-4728-5p, hsa-miR-4739, hsa-miR-4756-5p, hsa-miR-4779, hsa-miR-484, hsa-miR-5194, hsa-miR-552-5p, hsa-miR-608, hsa-miR-6127, hsa-miR-6129, hsa-miR-6130, hsa-miR-6133, hsa-miR-6738-5p, hsa-miR-6782-5p, hsa-miR-6785-5p, hsa-miR-6873-5p, hsa-miR-6883-5p, hsa-miR-891a-3p, hsa-miR-92a-3p,
hsa-miR-93-3p

microRNA set: thiamine pyrophosphate binding (GO:0030976)
